Influenza A virus (A/chicken/Hong Kong/FY150/2001(H5N1)): curated Gene Ontology annotations
Source: UniProt-GOA
Evidence codes: ISS sequence or structural similarity

host cell cytoplasm (cellular component, GO:0030430)
- PB1 (RNA-directed RNA polymerase catalytic subunit): located in, ISS

host cell mitochondrion (cellular component, GO:0033650)
- PB2 (Polymerase basic protein 2): located in, ISS

host cell nucleus (cellular component, GO:0042025)
- PB1: located in, ISS
- PB2: located in, ISS
